Organism: Sus scrofa
Source: Gene Ontology annotations
Aspect: molecular function
Evidence codes: IBA biological aspect of ancestor; IEA electronic annotation

Genes annotated directly (4):
- PTGER1: enables, IEA; IBA
- PTGER2: enables, IEA; IBA
- PTGER3: enables, IEA
- PTGER4: enables, IEA; IBA

GO term: prostaglandin E receptor activity
Combining with prostaglandin E (PGE(2)) to initiate a change in cell activity.
Identifier: GO:0004957
Synonyms: PGE(2) receptor activity
Parent terms: is a prostaglandin receptor activity
